Phenotype: Congenital conductive hearing impairment
Species: Homo sapiens
Database: Human Phenotype Ontology gene annotations
Description: A type of conductive deafness with congenital onset.
Identifier: HP:0008591
Synonyms: Congenital conductive deafness; Congenital conductive hearing loss
Parent terms: is a Conductive hearing impairment

Genes with this phenotype in their diseases (1):
- ALX3 (ALX homeobox 3): Frontorhiny (ORPHA:391474, frequent)
